Disease: Medullary Sponge Kidney
Species: Rattus norvegicus
Database: Rat Genome Database disease ontology annotations
Description: A non-hereditary KIDNEY disorder characterized by the abnormally dilated (ECTASIA) medullary and inner papillary portions of the collecting ducts. These collecting ducts usually contain CYSTS or DIVERTICULA filled with jelly-like material or small calculi (KIDNEY STONES) leading to infections or obstruction. It should be distinguished from congenital or hereditary POLYCYSTIC KIDNEY DISEASES.
Identifier: DOID:9002851
Synonyms: Cacchi Ricci Disease; Cacchi Ricci Syndrome; Medullary Sponge Kidneys; Precalyceal Canalicular Ectasia; Precalyceal Canalicular Ectasias; Sponge Kidney
Parent terms: is a cystic kidney disease
Evidence codes: ISO sequence orthology

Genes annotated directly (1):
- Pkhd1 (PKHD1 ciliary IPT domain containing fibrocystin/polyductin): ISO PMID:30600684
